Transcription factor: ZNF84 (zinc finger protein 84)
Species: Homo sapiens
Database: ChEA3 tissue library, breast
Content: genes co-expressed with the factor in samples of this tissue

Co-expressed genes (300):
ZNF140 BRWD1 CCNT2 PCMTD2 ZNF518A ZFP62 MON2 ZNF33A ZC3H11A PAXBP1 RBM12B ZNF12 ZNF107 TTC3 ABCA5 RBAK POLI CHD6 SF3B1 SPICE1 SLC25A36 ZNF24 TTC14 ZMYM2 DMTF1
ZNF160 MYEF2 SENP6 BCLAF1 ZNF700 ARID2 SREK1 UBA5 ZNF736 ZFP90 OGA ZBTB37 CREBZF ZNF680 ZNF33B ZFYVE16 SETX CFAP44 TIA1 MBTD1 ZNF254 ZNF627 KMT5B ZNF443 ZDHHC21
ZNF138 ZNF260 CCNT1 NEBL REV1 MGA PRPF39 NBPF12 MATR3 TOGARAM1 INPP4B ZBTB41 CEP350 ATAD2B BIRC6 CPSF6 KDM5B TSC1 RBM39 ZDHHC17 CEP95 SBNO1 ZBED6 ATR DDX6
ZNF148 ZNF181 ATG2B KIAA0232 PPP6R3 USP34 STRBP FAM106DP ODR4 RANBP17 ZNF252P SCAF11 MARCHF7 NHLRC3 RALGAPA1 ZNF117 NBPF10 DHX40 SUDS3 GAPVD1 TIMM9P2 MAP3K1 MIER3 CNOT2 ZNF682
PLEKHF2 ZNF823 TOP2B SCAF8 MTERF2 EPB41L5 PPP4R3B MDM4 ARHGAP12 WDR5B TRPM7 MED13 DMXL1 DMXL2 SPOPL ZMYND11 SP1 ZNF510 ZBTB26 FNIP1 ZNF514 ZNF43 ZNF594 ALMS1 PHC3
DDX17 ZNF451 ICA1 SETDB1 ZBTB1 NBPF19 ATOSA VMP1 PTPN4 C1GALT1P1 TRIM45 HAPSTR1 DOP1A CCDC14 THADA ZNF664 UBN2 ZNF124 ANAPC4 ELK4 ZNF322 KNTC1 MGAT4A ZKSCAN1 ZNF564
DDX42 SP3 ZNF251 TPR MAP3K2 PDS5B LDLRAD4 ZNF195 TAF1 DCAF16 ZNF92 CHD1 RO60 MED13L TMEM260 HEATR5B SUCO DICER1 SMIM14 PATJ SLF2 ZNF761 DPY19L4 ZNF75D UBXN4
RABEP1 INTS2 NR2C2 GRHL2 RABGAP1 NRIP1 RSRC2 HNRNPH1 ZNF433 ERCC6L2 VPS45 GPHRB ZNF845 ZNF337 MYB CMTR2 ZNF91 ZNF525 GPBP1 COIL PCGF3 RBM5 NBPF26 NOTCH2NLA PRPF3
RANBP2 TRPS1 RP11-553D4.2 CCDC170 SYNJ2BP ZCCHC8 BTAF1 ZBTB6 TMEM161B RPS6KB1 ZNF248 MAP4K3 TDRD5 PLCG2 GEN1 SNX13 APPBP2 ERBB3 PHF3 CIPC VPS8 POGZ ZNF239 CSRNP2 DMRTA1
MSI2 RP11-488L18.4 ZNF253 ZNF799 ZMAT1 BAGE2 DCDC2 CAND1 CRNKL1 HECTD1 ZBTB10 STAM2 NAA25 ZNF780B SIKE1 SPIN1 RIF1 DCP2 DDX5 EPM2AIP1 ZNF217 U2SURP SS18L1 ZNF572 NPHP3
TLK2 ADGRV1 MARCHF6 C2CD5 ZNF875 PEX1 SPIN3 NBPF9 MPHOSPH9 CDYL2 WAPL AC026348.1 SLC38A1 ZNF420 SLC35A1 UBE4A TIGD7 MCM9 CLTC PCF11 PPP1R15B CCDC117 CTPS2 AGGF1 CEP192
NBPF14 MTX3 PHIP RNF19A RP11-556O9.4 NBEA ATP9A VSIG10 TAS2R64P TRIM33 VPS13B RP13-359K18.1 SYCP2 ZNF623 CLK1 DNAH14 FRYL RP5-827A12.2 SLC2A3P4 SH3YL1 ANKRD46 GTF2IRD2B ACAD11 OR8D1 ZNF776
